# 3-methylglutaconic aciduria type 7a

Organism: Homo sapiens
Source: Rat Genome Database disease ontology annotations
Evidence codes: IAGP association of genotype and phenotype

A 3-methylglutaconic aciduria that is characterized primarily by increased levels of 3-methylglutaconic acid (3-MGA) associated with variable neurologic deficits and neutropenia and that has material basis in heterozygous dominant-negative mutation in the CLPB gene on chromosome 11q13.4.

Genes annotated directly (1):
- CLPB (ClpB family mitochondrial disaggregase): IAGP from OMIM; IAGP from ClinVar PMID:25597510; IAGP from ClinVar PMID:25741868

Identifier: DOID:0081133
Synonyms: 3-methylglutaconic aciduria, type VIIA; 3-methylglutaconic aciduria type VIIA, autosomal dominant; MGCA7A
Parent terms: is a autosomal dominant disease; is a 3-methylglutaconic aciduria type 7
